SOWAHA (Homo sapiens): relations recorded in curated interaction databases

SOWAHA interacts with ARID3A (IntAct/BioGRID) [PMID 27173435]; C15orf39 (IntAct/BioGRID) [PMID 27173435]; CFTR (IntAct) [PMID 36012204]; CREBBP (IntAct/BioGRID) [PMID 27173435]; CTBP1 (IntAct/BioGRID) [PMID 27173435]; DCAF4 (BioGRID) [PMID 37689310]; DCAF7 (IntAct/BioGRID) [PMID 27705803, 28514442, 33961781]; EBF3 (IntAct/BioGRID) [PMID 27173435]; ECSIT (IntAct/BioGRID) [PMID 27173435]; EIF4ENIF1 (IntAct/BioGRID) [PMID 27173435]; ERF (IntAct/BioGRID) [PMID 27173435]; FBRS (IntAct/BioGRID) [PMID 27173435]; FTL (BioGRID) [PMID 33961781]; HELZ (IntAct/BioGRID) [PMID 27173435]; KIAA1671 (IntAct/BioGRID) [PMID 27173435]; LSM1 (IntAct/BioGRID) [PMID 27173435]; MARF1 (IntAct/BioGRID) [PMID 27173435]; NISCH (IntAct/BioGRID) [PMID 27173435]; NUP50 (IntAct/BioGRID) [PMID 27173435]; PAN2 (IntAct/BioGRID) [PMID 27173435]; PCGF3 (IntAct/BioGRID) [PMID 27173435]; PCGF5 (IntAct/BioGRID) [PMID 27173435]; PHIP (BioGRID) [PMID 31753913]; POM121 (IntAct/BioGRID) [PMID 27173435]; POM121C (IntAct/BioGRID) [PMID 27173435].
SOWAHA interacts with RNF2 (IntAct/BioGRID) [PMID 27173435]; SPDL1 (BioGRID) [PMID 30258100].